nucleoside phosphate biosynthetic process
Macaca mulatta, Gene Ontology annotations

The chemical reactions and pathways resulting in the formation of a nucleoside phosphate.

Identifier: GO:1901293
Synonyms: nucleoside phosphate anabolism; nucleoside phosphate biosynthesis; nucleoside phosphate formation; nucleoside phosphate synthesis
Parent terms: is a nucleoside phosphate metabolic process; is a nucleobase-containing compound biosynthetic process; is a organophosphate biosynthetic process
Child terms with annotated genes: nucleoside monophosphate biosynthetic process (46); nucleoside diphosphate biosynthetic process (13); purine nucleoside triphosphate biosynthetic process (45); pyrimidine nucleoside triphosphate biosynthetic process (21); nucleotide biosynthetic process (150); ribonucleoside triphosphate biosynthetic process (53); nucleotide-sugar biosynthetic process (26); coenzyme A biosynthetic process (8); nucleoside bisphosphate biosynthetic process (2); acyl-CoA biosynthetic process (31)
Aspect: biological process
Evidence codes: IEA electronic annotation

Genes annotated directly (1):
- DCK (deoxycytidine kinase): involved in, IEA

Further genes annotated to more specific terms (213):
A0A1D5QMD2, A0A5F7ZE21, A0A5F7ZFW5, A0A5F7ZJD3, A0A5F7ZRZ3, A0A5F7ZTZ8, A0A5F8A4Z4, A0A5F8AJS7, ACACA, ACACB, ACLY, ACOT7, ACSL1, ACSL3, ACSL4, ACSL5, ACSL6, ACSS1, ACSS2, ADA, ADCY1, ADCY10, ADCY2, ADCY3, ADCY4,
ADCY5, ADCY6, ADCY7, ADCY8, ADCY9, ADK, ADSL, ADSS1, ADSS2, AFMID, AK1, AK2, AK3, AK4, AK9, ALDOA, AMPD1, AMPD2, AMPD3, APRT, ASPDH, ATIC, ATP5F1A, ATP5F1B, ATP5F1C,
ATP5F1D, ATP5F1E, ATP5MC1, ATP5MC2, ATP5MC3, ATP5ME, ATP5MG, ATP5PB, ATP5PD, ATP5PF, ATP6, ATP8, CAD, CDA, CDADC1, CMAS, CMPK1, CMPK2, COASY, COX11, CTPS1, CTPS2, DCAKD, DCTD, DECR2,
DGUOK, DHODH, DIP2A, DLAT, DLD, DLST, DONSON, DTYMK, DUT, ELOVL1, ELOVL3, ELOVL4, ELOVL5, ELOVL6, ELOVL7, F6ZYK2, F7ALL9, F7CRT4, F7GMK9, F7H566, FCSK, FLAD1, FUOM, GARS1, GART,
GCDH, GFPT1, GFPT2, GFUS, GMDS, GMPPA, GMPPB, GMPS, GNE, GNPDA1, GNPDA2, GNPNAT1, GUCY1A1, GUCY1A2, GUCY1B1, GUCY2C, GUCY2D, GUCY2F, GUK1, HAAO, HK1, HP, HPRT1, IMPDH1, IMPDH2,
KARS1, KMO, KYNU, LOC698764, LOC699117, LOC706691, LOC707476, LOC719662, MED8, MIMS2, MMUT, MPI, MTHFD1, NADK, NADSYN1, NAGK, NAMPT, NANP, NANS, NAPRT, NME1, NME2, NME3, NME4, NME5,
NME6, NME7, NME9, NMNAT1, NMNAT2, NMNAT3, NMRK2, NPPA, NPPB, NPPC, NPR1, NPR2, NUDT2, OAS1, OGDH, PAICS, PANK1, PANK2, PANK3, PANK4, PAPSS1, PAPSS2, PCCA, PDHA1, PDHA2,
PDHB, PDHX, PFAS, PGM3, PMM1, PMM2, PNP, PPAT, PPCS, PRPS1, PRPS1L1, PRPS2, PRPSAP1, PRPSAP2, PRTFDC1, QPRT, RFK, RRM1, RRM2, RRM2B, SHMT1, SLC25A13, SLC35C1, SLC4A7, STOML2,
TGFB1, TK1, TK2, TYMS, UAP1, UAP1L1, UCK1, UCK2, UCKL1, UGDH, UMPS, UPP1, UXS1
